Organism: Homo sapiens
Source: miEAA, GO Annotations indirect mature

microRNAs (174):
hsa-let-7a-5p, hsa-miR-1-3p, hsa-miR-101-3p, hsa-miR-103a-3p, hsa-miR-107, hsa-miR-10a-5p, hsa-miR-10b-5p, hsa-miR-1202, hsa-miR-1207-3p, hsa-miR-122-5p, hsa-miR-124-3p, hsa-miR-125a-5p, hsa-miR-125b-5p, hsa-miR-126-3p, hsa-miR-127-3p, hsa-miR-1277-5p, hsa-miR-128-3p, hsa-miR-1285-3p, hsa-miR-1295b-5p, hsa-miR-130b-5p, hsa-miR-132-3p, hsa-miR-133a-3p, hsa-miR-1343-3p, hsa-miR-139-5p, hsa-miR-142-3p,
hsa-miR-143-3p, hsa-miR-143-5p, hsa-miR-148b-3p, hsa-miR-152-3p, hsa-miR-155-5p, hsa-miR-15a-5p, hsa-miR-15b-5p, hsa-miR-16-5p, hsa-miR-17-5p, hsa-miR-18a-3p, hsa-miR-190a-3p, hsa-miR-1912-3p, hsa-miR-193a-5p, hsa-miR-195-5p, hsa-miR-196b-5p, hsa-miR-199a-5p, hsa-miR-19a-3p, hsa-miR-19b-3p, hsa-miR-203a-3p, hsa-miR-21-5p, hsa-miR-2117, hsa-miR-218-1-3p, hsa-miR-221-3p, hsa-miR-23a-3p, hsa-miR-23b-3p,
hsa-miR-25-3p, hsa-miR-25-5p, hsa-miR-26a-5p, hsa-miR-26b-5p, hsa-miR-27a-3p, hsa-miR-296-3p, hsa-miR-29a-3p, hsa-miR-29b-3p, hsa-miR-302a-5p, hsa-miR-30a-5p, hsa-miR-30c-5p, hsa-miR-30d-5p, hsa-miR-3124-3p, hsa-miR-3130-5p, hsa-miR-3135b, hsa-miR-3163, hsa-miR-3187-5p, hsa-miR-32-5p, hsa-miR-329-3p, hsa-miR-331-3p, hsa-miR-335-5p, hsa-miR-346, hsa-miR-34a-5p, hsa-miR-362-3p, hsa-miR-3622a-3p,
hsa-miR-3622b-3p, hsa-miR-363-3p, hsa-miR-3652, hsa-miR-3658, hsa-miR-367-3p, hsa-miR-3689a-5p, hsa-miR-3689b-5p, hsa-miR-3689e, hsa-miR-3689f, hsa-miR-373-3p, hsa-miR-375-3p, hsa-miR-376a-3p, hsa-miR-3924, hsa-miR-3941, hsa-miR-3972, hsa-miR-410-3p, hsa-miR-422a, hsa-miR-424-5p, hsa-miR-4277, hsa-miR-4317, hsa-miR-4424, hsa-miR-4430, hsa-miR-4433a-3p, hsa-miR-448, hsa-miR-4482-5p,
hsa-miR-4524a-5p, hsa-miR-4524b-5p, hsa-miR-455-5p, hsa-miR-4643, hsa-miR-466, hsa-miR-4679, hsa-miR-4682, hsa-miR-4690-3p, hsa-miR-4753-3p, hsa-miR-4755-3p, hsa-miR-4768-3p, hsa-miR-4786-5p, hsa-miR-4789-3p, hsa-miR-4789-5p, hsa-miR-4793-5p, hsa-miR-486-5p, hsa-miR-487a-3p, hsa-miR-490-5p, hsa-miR-497-5p, hsa-miR-5006-5p, hsa-miR-5007-5p, hsa-miR-500a-3p, hsa-miR-5011-5p, hsa-miR-503-5p, hsa-miR-504-3p,
hsa-miR-511-3p, hsa-miR-5189-5p, hsa-miR-542-3p, hsa-miR-544b, hsa-miR-548a-3p, hsa-miR-548ar-3p, hsa-miR-548az-3p, hsa-miR-548e-3p, hsa-miR-548f-3p, hsa-miR-548g-3p, hsa-miR-552-3p, hsa-miR-5580-3p, hsa-miR-5582-3p, hsa-miR-5591-3p, hsa-miR-564, hsa-miR-5685, hsa-miR-5693, hsa-miR-5698, hsa-miR-582-5p, hsa-miR-603, hsa-miR-612, hsa-miR-646, hsa-miR-6499-3p, hsa-miR-655-5p, hsa-miR-658,
hsa-miR-663a, hsa-miR-6721-5p, hsa-miR-6728-3p, hsa-miR-6742-3p, hsa-miR-6765-3p, hsa-miR-6783-3p, hsa-miR-6787-3p, hsa-miR-6807-5p, hsa-miR-6809-3p, hsa-miR-6830-5p, hsa-miR-6838-5p, hsa-miR-6852-5p, hsa-miR-6860, hsa-miR-7-5p, hsa-miR-7162-3p, hsa-miR-7856-5p, hsa-miR-8077, hsa-miR-8485, hsa-miR-891a-3p, hsa-miR-924, hsa-miR-92a-3p, hsa-miR-92b-3p, hsa-miR-93-5p, hsa-miR-939-3p

microRNA set: phosphatidylinositol 3-kinase complex, class IA (GO:0005943)
